Organism: Homo sapiens
Source: GenCC gene-disease validity submissions

Genes (1):
- C1R (complement C1r): supportive (autosomal recessive, Orphanet) PMID:22773339

Disease: immunodeficiency due to a classical component pathway complement deficiency
Identifier: MONDO:0015699
